# muscle cell of abdominal 2 ventral oblique muscle 1

Organism: Drosophila melanogaster
Source: Alliance of Genome Resources curated wild-type expression

Any muscle cell (FBbt:00005074) that is part of some abdominal 2 ventral oblique muscle 1 (FBbt:00058520).

Genes expressed here (1):
- mtSSB (mitochondrial single stranded DNA-binding protein): (larval stage, protein expression) PMID:1460464

Identifier: FBbt:00000702
Synonyms: A2 VO1 cell
Parent terms: is a muscle cell of A1-7 ventral oblique muscle 1; is a abdominal 2 ventral oblique muscle cell; part of abdominal 2 ventral oblique muscle 1
